Collecting Duct Intercalated Cell (id:122)
Homo sapiens, Enrichr library HuBMAP ASCT plus B augmented w RNAseq Coexpression

Set type: marker genes of a cell type
Resource: https://hubmapconsortium.github.io/ccf-asct-reporter/

Genes (100):
CCRL2, CLEC12A, FPR3, LRRC25, PTAFR, CYB5R4, CPM, TREM2, ADAM28, IL10, CD300LF, ARL11, CD163, GPR84, CD86, SOD2, CSF1R, P2RX4, KCNE3, TMEM150B, CCL4, FCER1G, ADGRE2, CA2, RNASE6,
CLEC7A, ADAP2, RASGEF1B, PLA2G7, TYROBP, DOCK8, FCGR3A, ADAMDEC1, LAIR1, MXD1, SGK3, OTOA, LYZ, CSF2RA, AIF1, KMO, SULT1C2, CYBB, MS4A7, CD209, PIK3AP1, LST1, CLEC5A, HLA-DQB1, ATP6V0D2,
SLC11A1, CCR1, SYK, HK3, MEIKIN, CLEC4E, LILRB4, TFEC, DAPP1, LY86, CCL3, DHRS9, HLA-DRB1, IGSF6, MS4A6A, MSR1, C5AR1, FGD2, FCAR, BTK, VSIG4, SDS, MS4A4A, IL1RN, SIGLEC7,
LILRB2, SLC37A2, MNDA, HLA-DQA1, HCK, SUCNR1, CCL22, IRF8, DCSTAMP, AOAH, NPL, SIGLEC9, KYNU, LILRA2, CTSS, PLEK, ITGAX, TLR2, ALOX5, SLAMF7, HAVCR2, FCGR2A, MPEG1, ITGAM, CD84
